# pyrimidine nucleobase biosynthetic process

Organism: Schizosaccharomyces pombe
Source: Gene Ontology annotations
Aspect: biological process
Evidence codes: IBA biological aspect of ancestor; IEA electronic annotation

The chemical reactions and pathways resulting in the formation of pyrimidine nucleobases, 1,3-diazine, organic nitrogenous bases.

Genes annotated directly (2):
- cts1 (CTP synthase Cts1): involved in, IBA
- ura2 (dihydroorotase Ura2): involved in, IEA

Further genes annotated to more specific terms (7):
arg5, SPOM_SPAC1B3.01C, ura1, ura3, ura4, ura5, ura6

Identifier: GO:0019856
Synonyms: pyrimidine base anabolism; pyrimidine base biosynthesis; pyrimidine base biosynthetic process; pyrimidine base formation; pyrimidine base synthesis
Parent terms: is a pyrimidine nucleobase metabolic process; is a nucleobase biosynthetic process; is a pyrimidine-containing compound biosynthetic process
Child terms with annotated genes: 'de novo' pyrimidine nucleobase biosynthetic process (8); pyrimidine nucleobase salvage (1); uracil biosynthetic process (1)
